# stele

Organism: Homo sapiens
Source: Harmonizome dataset TISSUES Text-mining Tissue Protein Expression Evidence Scores
Set type: tissue
Association: protein-tissue associations from automated text-mining of biomedical literature
Measurement: association by text-mining

The usually cylindrical central vascular portion of the axis of a vascular plant. (BRENDA Tissue and Enzyme Source Ontology, BTO_0001299)

Genes (671):
GUSB, SKAP2, TARS1, LSM4, MGAM, PPAN, PPP1R17, AGPS, MYB, GLUL, ALG11, CBS, LARS1, EFS, CPQ, ASNS, ATN1, WDR53, PCK2, PCK1, UGP2, MTHFD1L, ATP8A1, UGDH, EPGN,
DNAH8, INF2, COL18A1, RDH11, MLST8, IGSF9, TAP1, SLC26A2, WFDC13, IRF6, MANBA, HLA-DRA, RPS19, MTSS1, CDK5R1, POC1A, MDH1, COMT, GCM2, NPEPPS, ASL, CAT, SOD2, UBAC1, SLC15A4,
NACAD, PAOX, MATK, ADH5, CASK, ECD, MS4A2, SLC5A4, SLC6A16, GLUD1, CUTC, SLC10A3, DICER1, POLR2A, LOX, SLC71A2, CWC15, ARF4, TYR, DNAJC22, RBBP9, SLC6A9, IDH2, TREH, PPCS,
DBH, SECISBP2, HPGDS, GLUD2, SLC6A5, MDH2, C1orf174, POLR3GL, SIX1, CASD1, POLE, RAPGEF5, UXS1, USP9X, AGO1, NHS, SLC6A18, ALB, RHOC, THUMPD1, LIM2, CALM2, CALM3, CALM1, PFKM,
TRPC4AP, HGS, KLK15, SLC6A17, KIR2DL3, HOPX, ZNF174, SS18L1, PI3, SLC6A12, ETFA, MN1, EIF5A, POLN, HIVEP2, PANX3, RNASE1, SLC6A13, DUSP11, TNPO2, CAD, KIR2DL1, TEF, PAX7, PPME1,
ACP3, ACO1, PEG10, SLC35B4, XYLB, CRYZ, KRT6A, CDKN2A, BZW1, HK1, APOE, CTU2, YJU2B, PLS1, TXN, FAM107A, PPA1, MVB12A, SMOX, OPN1LW, OPN1MW2, GNA12, DECR1, SHMT2, OPN1MW,
CRYGD, GLE1, RNASE3, CINP, GSTA3, OPRPN, CS, GFER, GSTA4, GSTA2, CNGB1, ATP12A, NLRC3, ATP4A, GSTA1, ZNF318, RPL9, TECR, SLC6A14, LRP5, SPX, CIRBP, SERPINB1, SIX2, CALR,
GLDC, CLMP, HSPA4, RGMB, ASPG, GCDH, ACSM3, NME1-NME2, PRRC2A, MACF1, PCBP4, ATAD2, COPB1, HAS1, BAZ2A, RPS3A, FCN3, GAPDH, APLF, SIX6, C1D, F2, PNLIP, UGGT1, HSPD1,
ATP11A, ITGA2, PHLPP1, EEF1A1, IRX2-DT, FAU, INPP1, PRAMEF20, UBE2D4, ESYT1, SERPINB3, SLC6A20, TMEM131, EFNA5, PPP1R14A, TRIM25, PFN2, KRT75, GSTM1, ACO2, SDSL, MNX1, PIGP, SLC2A5, UBE2E1,
GML, LGALS4, KIF22, IFI44L, UBE2T, SLC6A15, SHMT1, DUSP12, GOLPH3, EIF5A2, FDPS, RETNLB, MIPEP, NEDD8, NETO2, PRAMEF12, TUB, NME2, MYLIP, OXSM, SIX5, GSDMA, HMGA1, BDH2, KLHL27,
PRKAR1A, H3C6, TAS1R2, NSUN2, FES, GLRX, GALM, CCT2, PTH1R, UBE2E3, MMD, CCT5, KAT6A, PTP4A3, EEF1A1P6, ZBTB25, ATAD3C, LAP3, H3C3, H3C10, SLC35E2B, PAF1, MUSTN1, PRKACB, RNASEH2A,
SIX4, MAPK6, H3C1, PGK1, EXOC7, ASB2, SMR3B, LINC00207, OPA3, STPG1, SLC6A11, ZHX2, PKLR, MAN2A1, CDH4, HHAT, SND1, LBR, SAMHD1, EXTL3, MYCL, ACOT7, CCL24, ALPG, ALPL,
ALPP, BBX, BCO1, BRD1, SLC6A8, IDI1, A4GALT, ACAT2, CTRL, AGK, PCP4, PYGB, ME1, PTBP1, RBMS2, PYGL, SLC6A1, HBD, MAT1A, CSN1S1, PYGM, ACSL1, CYP20A1, PKM, FBXO7,
ZBTB17, RABAC1, TRIM37, MNT, PLAC8, TCERG1, UBE2G2, DUSP8, PNMA2, MIB2, PHC2, RFK, CEP104, TERF1, ZFYVE1, SORD, TP53, GLRX2, RPS16, PPIG, UBE2L3, MTCH2, CTSA, UGT8, CTSC,
XPNPEP1, NLRX1, FBP1, SMCP, RB1, SLC6A19, NAA15, NUTM1, SPARC, SRC, DAND5, ORM2, GOT1L1, ANGPTL7, MPIG6B, GALP, TMEM11, FEZF1, NPHS1, SIX3, SUGP1, POLI, G6PD, IDH1, TUBE1,
MAFF, EN2, INTU, GSR, BCHE, SLC25A1, GSX1, COLQ, CLNS1A, DNA2, UBE2A, GSTP1, ACHE, CCDC34, ZFR, PC, F13B, STAB2, SCP2, RECQL4, PTGDR, WDHD1, CHL1, FBLL1, UBE2I,
RPS3, PLCH2, KHK, AHR, SRPX2, SERPINA4, LYST, MAN2C1, SPAG1, CMAS, PHF1, ISYNA1, DFFA, CTSB, GBA1, XPC, MBNL1, DBI, UTY, EFNB1, DCTN2, HSPA8, WDFY2, AOX1, ZNF347,
ENTPD8, HBB, STK16, FTL, APCS, PRDX6, GLO1, TMEM51, PROS1, CYP1A1, FTH1, GPX5, ALDH18A1, TOP1, GPX4, IL6, SIAE, UBE2C, NASP, LMNA, GYPA, DNAJB6, DTYMK, XPR1, GPX1,
ARHGEF1, NOBOX, CLCN2, HVCN1, CPM, PFN4, TST, PFN1, LIN9, SYNRG, PKP1, PIN1, SCAMP2, MAP2K4, PKP2, RNASET2, DSC2, SEC13, GLG1, PARVA, ME2, NR1D1, DSG2, PGAM2, FOXL2,
DSC3, PGAM1, ME3, BPGM, AOC3, PPP1R12A, SLC35A2, RGS2, CNOT1, GIPC1, IREB2, ODC1, CHIA, NALF2, RBM10, KERA, CTSD, PIK3CA, CAND2, NBPF8, RHOA, CDK1, MIA, ARHGDIA, PROC,
RIPK4, UBE2S, SLC10A1, NPC1, SOCS2, MB, FEN1, CLEC2A, GDF6, AMD1, BGLAP, BMP2, SOX9, RAE1, DCD, TGFB1, ACAN, ZP3, MYD88, TPI1, PCNA, COL10A1, NBPF10, ACTA1, DSG1,
TAL1, TFAP2A, AURKB, DSG3, SCD, FDFT1, MAPK1, PLEK, NTF4, EEF2, FGD1, TUBA1A, THRB, EZR, TLR2, CALB2, BMP7, JUP, RPL22, GPI, SNN, TYRO3, NR0B1, HMX1, HSD17B6,
INVS, SPP1, DSP, LDB3, BTK, SLC6A7, DHPS, ENO1, COL6A1, BFSP2, SDF4, HOXC6, SLC6A6, EDN1, MYOG, TGFB2, UBE2N, OSTC, SLC6A3, AXIN2, RNF31, PTOV1, AADAT, H2AC20, H2AC19,
H2AC18, CCNB1, HMGCS1, GSS, UBE2D2, HMGCS2, MMP11, PMP2, IGF1, ERF, CDA, LAX1, HMGA2, DCK, MYOD1, UROS, NTF3, BMP4, CASR, TPO, GBE1, POLL, CARTPT, G6PC1, IL2,
SELENBP1, NPTX2, MT3, KMT2A, VWF, SOCS3, LGALS1, SDS, PGLYRP1, TGFBR1, COL2A1, FUCA1, TP63, HADHA, KYAT1, ACAT1, NRAS, THEM4, LGALS13, BCR, PFAS, DKKL1, TGFB3, CFAP74, PANX2,
CA8, SMAD4, HRAS, MECOM, NOG, UAP1, CDIPT, DPP9, OR10K1, ACLY, KLF10, ATG4C, ACOX1, ILF3, WNT10A, POR, MBD1, WAPL, COL1A1, KCNK6, ABAT, NPR1, ALLC, DHRS2, RAB2A,
HEXA, GHSR, HPD, MID2, KLK11, HMOX1, ACSS3, SNRNP40, SHF, CYP4B1, EXO1, ERBB2, TFAM, EXT1, AMT, CTSL, GALE, XDH, FEZF2, RGN, MGAT4C
